Transcription factor: AIRE (autoimmune regulator)
Species: Homo sapiens
Database: ChEA3 tissue library, lung
Content: genes co-expressed with the factor in samples of this tissue

Co-expressed genes (300):
DAPL1 ZBTB8B WNT9B STKLD1 RP11-52B19.10 SCN3B CDKL5 SLC13A5 RP11-231P20.2 PRMT8 AC136289.1 CFAP418 OR7E43P MTCO3P39 LDHBP1 RP5-1068B5.1 SLC7A13 SPATA21 OR7E39P RP11-416L21.1 RPS24P6 RP11-758N13.3 PFKFB1 CFAP299 KCTD9P4
RP11-58E21.1 CLDN22 EPHA10 SLC9B1 RPS24P8 TTBK2 DHODH EXPH5 PIAS1 SIGLEC8 SLC36A3 GARIN2 KIR3DX1 KCNH6 RP11-486A14.1 SLC30A4 DGKE ZNF180 AC074019.2 ZNF169 ZNF844 OR1AB1P MYOZ3 KCNJ14 RP11-244F12.1
KCNN2 SPATA1 YWHAQP5 ABHD1 BHMT CLLU1 RP11-690G19.4 GCM2 RSPH3 TPRXL SPC25 CYP17A1 ATG3P1 PYGM EIF4A3P1 CALN1 BTBD18 RP11-427G18.1 AC063976.7 PHKBP1 SLC25A34 RPL12P17 RP11-359P18.7 RP11-23A22.1 CNN2P11
RP3-393P12.1 CYCSP4 ZNF736P11Y AL133244.1 TXNP2 CCDC158 DRAXIN RPS24P18 OR8D1 OR8G3 BCRP8 CYP8B1 OR6Q1 RCN1P1 TRGVB OR51V1 ZNF674 PLEKHD1 PYDC1 IL10 RP11-108N13.1 STARD6 CH17-39B16.2 ZBTB8A RP11-234N17.1
NPHS1 RP11-22C11.1 PCDHB11 LRRC57 RPS7P3 CTB-33G10.1 RP11-754I20.3 GNAL UNC93B5 IFT22 EFCAB11 DDX50P1 SLC12A3 CHEK1 ZNF470 ZNF548 CC2D1A FAM9C ZNF764 CHEK2 ZNF215 H3-4 RPL12P6 CIROZ RP4-655L22.4
KCTD9P2 MRPS17P1 APTX POTEM CHRNA7 SKP1P1 NOP56P1 FUT1 RP11-60C6.6 NANOG QTRT1 HECW1 TSLIG2 PRDM5 RP11-551L14.4 LPAL2 CPT1C ZNF527 TRIM7 SLC51A CTD-2282P23.1 CFAP97D1 AC023491.2 ZNF665 KIF6
NLRP12 RPL12P10 GTF2IP11 ZNF521 RP11-362F19.2 CCDC27 SLC26A8 WNT10A CFAP92 OPRD1 SPDYE1 ZNF766 RPL7P41 RP11-169L17.3 IL17B SNX29P2 TM2D3 RP13-383K5.4 C20orf204 GABPB2 AMD1P4 RP11-266L9.1 OR2AG2 OTC PRR5
ZNF506 PNPLA5 FAM106A INSYN1 ZNF793 ASB18 WHAMM FRG2KP SNX31 RP11-474L23.3 ZNF677 GALR1 EFCAB10 LNPK RP11-1042B17.1 ADCY2 RP11-177B4.1 ZNF713 CICP24 RPL21P122 TBX6 SLC28A2 G6PC2 MTCO3P21 FYRD1
PDE6A PPM1D RPL23AP87 POU2F1 AC090154.1 AC010287.1 ZNF225 RP11-307A17.2 SLCO6A1 RNF41 ZNF99 SFMBT1 MPHOSPH9 SPDYE18 ZNF366 CA5A TAF8 ZNF716 RP11-760D2.13 FBXO24 TLCD5 FBXO43 EPHX4 GPALPP1 RP11-339B9.1
PDE12 STOML1 GSTO3P TERF1 ELMOD3 ZNF321P RAD9B RPS3AP49 DOC2A GRK4 PODNL1 RP11-515E23.1 PDCD7 MYO15A C8orf74 ZNF157 NSUN4 COX7A2P2 NPFFR1 TPH2 ISLR2 FRMD1 RIGI ZNF90P1 SLC4A5
SLC24A2 PSMD10P2 AC008565.1 TAS2R4 AL353898.1 ZNF200 CYB561A3 ZNF383 RP11-1016B18.1 ZNF396 TRPM3 POM121L7P ABRAXAS1 NDST3 SPACA6 WDR17 STPG1 CNPY4 LEP KCNK6 ADAM29 ATP6V0A2 RP11-308D16.2 CFAP107 RNFT2
ZKSCAN3 AC073465.3 CHST12 RAD51D RP11-154D3.1 C8orf34 LRRC2 OTUD6A RPS27AP1 LURAP1 ZNF726 WDR5B ART3 RP11-651P23.2 DSTYK ZNF273 FAR2P3 GOLGA6L22 ZNF568 PINLYP ETFA DBT KCTD19 AC156455.2 WHAMMP3
